microRNA set: positive regulation of synaptic transmission, glutamatergic (GO:0051968)
Species: Rattus norvegicus
Database: miEAA, GO Annotations indirect mature

microRNAs (4):
rno-miR-139-5p, rno-miR-27b-3p, rno-miR-190a-5p, rno-miR-132-3p
